dihydrolipoyl dehydrogenase (NADH) activity
Danio rerio, ZFIN single-gene phenotypes, by affected structure or process

Catalysis of the reaction: N(6)-[(R)-dihydrolipoyl]-L-lysyl-[protein] + NAD+ = N(6)-[(R)-lipoyl]-L-lysyl-[protein] + NADH + H+.

Identifier: GO:0004148
Parent terms: is a oxidoreductase activity, acting on a sulfur group of donors, NAD(P) as acceptor
Aspect: molecular function

Genes whose perturbation gives this phenotype (1):
- dldh (dihydrolipoamide dehydrogenase): (decreased occurrence) dldh<cri3/cri3> (AB) ZDB-PUB-240821-5
